HG-6-64-01
Homo sapiens, Harmonizome dataset LINCS KinomeScan Kinase Inhibitor Targets

Set type: small molecule
Association: kinase-small molecule associations by percent inhibition of kinase by small molecule
Measurement: chemical bioactivity

Genes (97):
ERBB4, FGFR1, RET, TEK, FES, LCK, RIPK1, FLT4, DDR1, SRC, IKBKB, EPHA8, FGR, BLK, STK36, BTK, EGFR, RIOK3, PIP4K2B, EPHB1, TEC, FGFR4, TAOK2, HCK, SLK,
FRK, MYLK2, TXK, SRMS, YES1, RIOK1, TNK2, CSK, PTK2B, TAOK1, MAP3K20, SIK1, RAF1, STK17B, NTRK3, TNNI3K, FLT3, FYN, STK17A, TNK1, MAP3K9, MAP3K3, AURKC, ULK3, CDKL2,
EPHA2, SRPK1, FGFR3, RIPK2, EPHB6, EPHA1, GAK, NTRK1, PIP5K1A, EPHB4, MKNK2, MINK1, LIMK2, BMP2K, TNIK, DCLK3, MAP4K5, MAP3K11, EPHA5, FGFR2, CDKL3, MAP4K4, NEK5, TIE1, AXL,
EPHB3, WEE2, CDK11A, EPHA3, NTRK2, STK3, HIPK4, ANKK1, TGFBR2, PAK3, BMX, TTK, SYK, LIMK1, STK11, GRK4, NEK9, CDK11B, ULK1, DDR2, MERTK, PTK6
